Compound: Carglumic acid
Species: Homo sapiens
Database: DSigDB
Evidence: text mining of abstracts

Genes named with it (1):
- NAGS (N-acetylglutamate synthase): PMID 21207059, 23791308, 19533169, 21941437, 21540182, 23640148
